RP11-206L10.11
Homo sapiens, miEAA, NPInter precursor

microRNAs (2):
- hsa-mir-137
- hsa-mir-32
